# Highly expressed in Endothelial cell retinal microvascular

Organism: Mus musculus
Source: miEAA, Cellular miRNAome Highly expressed mature

microRNAs (8):
- mmu-miR-30a-5p
- mmu-miR-21a-5p
- mmu-miR-19b-3p
- mmu-miR-100-5p
- mmu-miR-126a-3p
- mmu-miR-126a-5p
- mmu-miR-181a-5p
- mmu-miR-27a-3p
